Organism: Homo sapiens
Source: Harmonizome dataset GeneRIF Biological Term Annotations
Set type: biological term
Association: gene-biological term associations from literature-supported statements describing functions of genes
Measurement: association by literature curation

Genes (24):
- TXNDC9 (thioredoxin domain containing 9)
- CCT5 (chaperonin containing TCP1 subunit 5)
- PITX2 (paired like homeodomain 2)
- EIF3A (eukaryotic translation initiation factor 3 subunit A)
- WNK1 (WNK lysine deficient protein kinase 1)
- ACTB (actin beta)
- COL1A2 (collagen type I alpha 2 chain)
- OLR1 (oxidized low density lipoprotein receptor 1)
- CCT6B (chaperonin containing TCP1 subunit 6B)
- OXSR1 (oxidative stress responsive kinase 1)
- PLK1 (polo like kinase 1)
- COL1A1 (collagen type I alpha 1 chain)
- PDCL3 (phosducin like 3)
- TWIST1 (twist family bHLH transcription factor 1)
- TNF (tumor necrosis factor)
- PFDN1 (prefoldin subunit 1)
- CCT7 (chaperonin containing TCP1 subunit 7)
- CCT2 (chaperonin containing TCP1 subunit 2)
- STK39 (serine/threonine kinase 39)
- RPS6KA1 (ribosomal protein S6 kinase A1)
- TCP1 (t-complex 1)
- BAG3 (BAG cochaperone 3)
- CCT4 (chaperonin containing TCP1 subunit 4)
- COL5A1 (collagen type V alpha 1 chain)

Set: cct
